Organism: Homo sapiens
Source: Enrichr library Azimuth 2023
Set type: marker genes of a cell type
Resource: https://azimuth.hubmapconsortium.org/

Genes (9):
- AGBL2 (AGBL carboxypeptidase 2)
- ELF3 (E74 like ETS transcription factor 3)
- MB (myoglobin)
- MYH7 (myosin heavy chain 7)
- MYL2 (myosin light chain 2)
- MYL3 (myosin light chain 3)
- MYL7 (myosin light chain 7)
- TNNC1 (troponin C1, slow skeletal and cardiac type)
- TNNI1 (troponin I1, slow skeletal type)

Gene list: Fetal Development-L2-Heart-ELF3 AGBL2 Positive Cells
